Organism: Homo sapiens
Source: miEAA, NPInter precursor

microRNAs (1):
- hsa-mir-1303

microRNA set: GEMIN5
